ZNF181 (zinc finger protein 181)
Homo sapiens, ChEA3, GTEx co-expression library

Content: the 300 genes whose expression follows the factor's most closely across GTEx samples

Co-expressed genes (300):
ZNF302, GIN1, ZNF32, ZNF527, PYGO1, DIS3L, ASNSD1, TARS3, NDUFAF6, CUL5, TIGD7, ZNF253, FAN1, ZNF197, C22orf39, ARL14EP, ZFP3, EPM2A, ZNF41, ARIH2, MRS2, MIR4458HG, ZNF594, ZNF510, UBE2D4,
MISO1, ANKRD26, UBE3A, NIPSNAP2, MTERF3, ZNF879, RPP14, SMIM20, TSTD2, CFL2, ZYG11B, NAA30, BIVM, E2F6, GCFC2, GNPAT, ZNF112, MAPDA, UQCC6, DPF3, UQCC1, ZNF566, MRPL50, DNAJC19, TBC1D10A,
ICE1, UBR3, PFKM, PDK2, CIPC, TBCE, USP47, ANO5, PDE4DIP, CCDC127, ZKSCAN8P1, TTC33, FUNDC2, CLCC1, GNB2, ACVR2B, SNAPC5, PRKAA2, ZNF420, VAPB, PRKAB2, COQ7, RSAD1, ZNF772, LRRC47,
PAIP1, SUCLA2, GATAD2A, ZSCAN21, EBAG9, DET1, MIR3936HG, CACNA2D1, ZNF106, ZNF285, POPDC1, OSGEPL1, MTNAP1, COQ8A, MRPS17, SLC25A46, NECAP2, ATE1, DNAJC24, VEZF1, WBP4, RWDD1, OBSCN, TAPT1, ZNF579,
TIMM44, KCNJ11, PIGP, CECR2, GRSF1, MTRES1, SCHIP1, CDC37L1, PLA2G12A, BTBD1, DCAF6, ZNF774, ASB2, THAP5, TIMM21, PTGR3, PDHX, SIRT4, USO1, SLC25A12, LRRC2, CLIC1, TMOD1, PTGES3L, ACVR2B-AS1,
PTCD3, DTWD2, TATDN1, CCDC43, PHYH, CAP2, PROB1, MIR3936, KAT14, POPDC3, ZNF614, USP13, CAPG, PHKA1, ZFP37, KBTBD12, MSANTD4, FXR2, COX11, ZNF132, KBTBD3, DCAF8, NFE2L1, ZNF605, UBFD1,
IMMP1L, MNAT1, ZSCAN30, LYRM2, VWA8, SLC25A5-AS1, SLC2A4, SMIM26, JPH1, METRNL, RPAP2, EYA4, RBM18, SH3BGR, GFM1, PPP3CB, MACROD1, HERC2, CAND2, TRDN, PCBD2, PGM1, PRKRA, SAR1B, FNDC5,
MRPS9, SPTB, PTBP3, ZNF585A, RAB12, MAPK12, VDAC3, LINC00667, ALPK3, CNOT4, RWDD3, CMYA5, NT5C1A, TMEM143, VN1R1, ASB8, PEX12, POPDC1-AS1, HBS1L, ZNF790, SYPL2, TAF12-DT, DENND5B, TDRD3, PLPP7,
NXPE3, ETFBKMT, NARS2, LIPT1, PNPT1, CHCHD4, MAP3K20, ECPAS, MRPL1, HMGN3-AS1, PHKB, BOD1, ANKRD39, FKBP3, TRIM54, ZSCAN26, UTP14C, ENO3, FAM227B, PTGR2, DCUN1D2, CNBP, GTPBP10, AK3, NDUFAF4,
ZKSCAN2, PCMTD1, RPRD2, ZFYVE9, KIAA1143, PPID, NFIC, CSDE1, PRKN, FXR1, USP16, PRKD2, UTP11, RPL3L, ARPC2, BCDIN3D-AS1, HINT3, NKAPD1, THEM4, RCHY1, SFXN4, PACSIN3, TOGARAM1, MYPN, PLA2G4C,
KLHDC2, TLE3, LYRM7, SMYD1, KPNA3, ZNF507, SIX4, MYOM1, FAM185A, CMIP, YAF2, RPUSD4, DNAJA3, ADCY9, ZC3HC1, METAP1D, SP4, NFU1, ZNF768, TRMT13, DBT, OSTF1, PYGM, MRPL35, ADHFE1,
KPNA4, CGRRF1, FILIP1, AGL, TMEM38B, NNT, DUSP3, ACADM, TMEM201, SH3BP1, QRSL1, TSEN2, NDUFA5, BIN1, ZNF843, H2AZ2, DUSP26, THAP1, HJV, IPO7, DDX1, TRIM32, TXLNB, REEP4, DMD
